Organism: Homo sapiens
Source: Harmonizome dataset PFOCR Pathway Figure Associations 2024
Set type: pathway
Association: protein-pathway associations extracted from figures in published literature
Measurement: association by literature curation

Genes (8):
BAD, EGF, EPO, JAK2, OSM, STAT5A, STAT5B, TPO

Set: PMC2976847__F1
Cytokines, hormones or growth factors that activate Stat5 (Pathway Figure Optical Character Recognition, )
Study: PMC2976847
Link: https://pfocr.wikipathways.org/figures/PMC2976847__F1.html
